# CGE_296, allen brain

Organism: Homo sapiens
Source: Human Reference Atlas ASCT+B tables
Organ: allen brain
References: Siletti, Kimberly et al. 2022. "Transcriptomic diversity of cell types across the adult human brain." bioRxiv. https://doi.org/10.1101/2022.10.12.511898; https://doi.org/10.1101/2022.10.12.511898

Gene markers (4):
- CMTM8 (CKLF like MARVEL transmembrane domain containing 8)
- CXCL14 (C-X-C motif chemokine ligand 14)
- LYPD6 (LY6/PLAUR domain containing 6)
- TAC3 (tachykinin precursor 3)

Located in: gray matter of forebrain
